Organism: Homo sapiens
Source: ChEA3 tissue library, liver
Content: genes co-expressed with the factor in samples of this tissue

Co-expressed genes (300):
PTOV1 ZNF135 NISCH LMBR1L TUBGCP6 LEMD2 PHF1 BCAM AC093838.4 TCF7L1 ATG4B PI4KAP2 EBF4 AKAP17A DDAH2 FAM193B ASXL1 MOV10 GGA1 AKAP8L RBM6 DVL3 CEACAM19 BRD1 SGSM3
WASH2P RGL2 MAPK8IP3 APBB1 POFUT2 TESK1 LZTR1 EGFL8 MAGED1 VANGL2 CHKB GGA3 CXXC1 WDR6 MAGED4B CHKB-CPT1B SLC26A11 ZNF251 HDAC10 MBD1 ZNF875 CPT1B SEMA4C PLXNB1 TLE1
TSPOAP1 FNBP4 ZNF418 PPP1R12C WDR27 WASH6P KIF12 ZSCAN1 AP1G2 TOP3B TSPYL2 PBX2 ZNF83 PRSS45P ACAP3 CRELD1 PRSS46P PLEKHG2 DCAF5 MAN2C1 SEMA6C LTBP3 FOXP4 ZNF274 CLSTN3
CC2D1B PLXNA3 COL4A5 SIN3B CAPN12 ZNF419 JUND RERE ZNF841 CTD-2331H12.5 PRPF40B ZNF362 ZNF671 QRICH2 CUL7 ZNF160 SOAT2 AGER ZNF76 MAGED2 GAK SLC25A29 GRIPAP1 NECTIN2 CLK2
RBM5 TMEM259 ZNF211 SHC2 TBC1D3K ADD1 CDK11A CCDC8 NEIL1 NPIPA1 CAPRIN2 ZNF513 DMAP1 IGF2BP2 TTLL3 CAMSAP3 CTNND2 SPG7 ZFP28 OFD1 CLASRP ZNF331 POU6F1 CCNL2 INTS3
PKDCC ZNF177 PACS2 CENPT SNRNP70 CSNK1D ZNF189 LMF2 SMARCA1 CIRBP GPC3 AHSA2P CFAP410 SUPT5H CNOT3 ZNF335 PARP6 LAMB2 RGL3 CHKA RP5-1187M17.10 IGDCC4 AP000347.2 SGSM2 ZNF204P
LRRC41 ZNF444 MAU2 VN1R51P FHIP2B COL4A6 TJAP1 ZNF329 TEAD3 PTPN23 RRBP1 PCED1A SALL2 MORC2 MIB2 SKIC2 HIF3A ZBTB22 PPP6R2 BCORL1 COL27A1 EXOC7 ZMYM3 ZNF358 PIGG
TAF1C SCMH1 KLC1 MST1 ZNF558 PDCL3P4 ZNF532 KCND1 PLA2G4B AKAP8 COL2A1 PPP2R3B TYK2 RAB5B TBC1D3L MYO9B GOLGA8B PRKCSH CBFA2T2 MUTYH CD276 ZNF266 SAFB2 YJU2B MERTK
IGHMBP2 ZNF334 CXCL17 ZBTB17 POGZ CCDC120 PMM1 SLC1A3 RP11-599B13.9 PPIL2 SLC12A4 PGF MUS81 FBXL12 DIPK1B NINL TSC1 ZNF496 ZNF276 ZNF606 PHLDB3 RBM10 ABCD4 AP2A2 UBQLN4
CPSF1 WASH3P CSRNP2 NFRKB PI4KAP1 OBSL1 WSB1 ITPKC FO538757.1 SCAP RAB15 S100A13 RAF1 MOGS MCRIP1 PCGF3 ARHGEF17 FAM193A DENND4B USP11 TBC1D3B PPP1R10 FAM219B TP53I13 SALL4
NTN5 SUGP2 NPEPL1 INTS11 YIPF2 FLRT3 MYRF MMP23B YTHDC1 CTD-2583A14.11 DYRK1B CDK5RAP3 PHF8 HDAC6 PLEKHH1 KRABD3 ABCC10 MSANTD2 HSD17B14 MAST2 DRAXINP1 PRSS42P PHKA2 HOOK2 IHH
GBA2 FGFR3 MANBA CDRT4 ALPK3 GOLGA8A ZNF432 CCDC154 GPX7 ANAPC4 TMEM94 LY6G5B H2BW2 LUC7L NAT9 SCNN1D RFX6 ZBTB48 ZBTB40 SRC ATAT1 ATXN7L3 PPP1R37 ANKS3 TNPO2

Transcription factor: ZSCAN18 (zinc finger and SCAN domain containing 18)
